Organism: Candida albicans SC5314
Source: Gene Ontology annotations
Aspect: biological process
Evidence codes: IBA biological aspect of ancestor

Genes annotated directly (1):
- FMT1 (methionyl-tRNA formyltransferase): involved in, IBA

GO term: conversion of methionyl-tRNA to N-formyl-methionyl-tRNA
The modification process that results in the conversion of methionine charged on a tRNA(fMet) to N-formyl-methionine-tRNA(fMet).
Identifier: GO:0071951
Parent terms: is a charged-tRNA amino acid modification
